Signature: Lymphoma_Tome05_151genes
Species: Homo sapiens
Database: GeneSigDB
Description: SuppTable 1. Germinal center B cell signature file
Tissue: Lymphoma
Study organism: Human
Platform: Custom cDNA Array
Source paper: PMID 16081686, SuppTable11

Genes (46):
- RGS13 (regulator of G protein signaling 13)
- MAP4K2 (mitogen-activated protein kinase kinase kinase kinase 2)
- SYVN1 (synoviolin 1)
- MEF2B (myocyte enhancer factor 2B)
- GCSAM (germinal center associated signaling and motility)
- CUX1 (cut like homeobox 1)
- SEL1L3 (SEL1L family member 3)
- TOX (thymocyte selection associated high mobility group box)
- OGG1 (8-oxoguanine DNA glycosylase)
- MAST2 (microtubule associated serine/threonine kinase 2)
- MME (membrane metalloendopeptidase)
- ZNF608 (zinc finger protein 608)
- VPREB3 (V-set pre-B cell surrogate light chain 3)
- PTK2 (protein tyrosine kinase 2)
- OSBPL3 (oxysterol binding protein like 3)
- PCDHGC3 (protocadherin gamma subfamily C, 3)
- BCL6 (BCL6 transcription repressor)
- RAPGEF5 (Rap guanine nucleotide exchange factor 5)
- CCNG2 (cyclin G2)
- KLHL6 (kelch like family member 6)
- STAP1 (signal transducing adaptor family member 1)
- SCAF4 (SR-related CTD associated factor 4)
- SLC1A1 (solute carrier family 1 member 1)
- MTHFD2 (methylenetetrahydrofolate dehydrogenase (NADP+ dependent) 2, methenyltetrahydrofolate cyclohydrolase)
- SERPINA9 (serpin family A member 9)
- PAG1 (phosphoprotein membrane anchor with glycosphingolipid microdomains 1)
- PIK3CG (phosphatidylinositol-4,5-bisphosphate 3-kinase catalytic subunit gamma)
- BCL7A (BAF chromatin remodeling complex subunit BCL7A)
- TMED8 (transmembrane p24 trafficking protein family member 8)
- MAPK10 (mitogen-activated protein kinase 10)
- DTX1 (deltex E3 ubiquitin ligase 1)
- SORL1 (sortilin related receptor 1)
- MFHAS1 (multifunctional ROCO family signaling regulator 1)
- MYBL1 (MYB proto-oncogene like 1)
- EEIG1 (estrogen-induced osteoclastogenesis regulator 1)
- DNAJC10 (DnaJ heat shock protein family (Hsp40) member C10)
- INTS6 (integrator complex subunit 6)
- SNX8 (sorting nexin 8)
- IRAG2 (inositol 1,4,5-triphosphate receptor associated 2)
- MYL11 (myosin light chain 11)
- NEIL1 (nei like DNA glycosylase 1)
- PHGDH (phosphoglycerate dehydrogenase)
- SPRED2 (sprouty related EVH1 domain containing 2)
- DIMT1 (DIM1 rRNA methyltransferase and ribosome maturation factor)
- HMCES (5-hydroxymethylcytosine binding, ES cell specific)
- STK17A (serine/threonine kinase 17a)
